Organism: Homo sapiens
Source: Gene Ontology annotations
Aspect: biological process
Evidence codes: IBA biological aspect of ancestor; IEA electronic annotation; ISS sequence or structural similarity

Genes annotated directly (3):
- KDF1 (keratinocyte differentiation factor 1): involved in, ISS; IBA; IEA
- SFN (stratifin): involved in, ISS; IEA
- TP63 (tumor protein p63): involved in, ISS; IEA

GO term: regulation of epidermal cell division
Any process that modulates the frequency, rate or extent of the physical partitioning and separation of an epidermal cell into daughter cells. An epidermal cell is any of the cells that make up the epidermis.
Identifier: GO:0010482
Parent terms: is a regulation of cell division
Regulates: regulates epidermal cell division
